microRNA set: R2TP complex (GO:0097255)
Species: Homo sapiens
Database: miEAA, GO Annotations indirect mature

microRNAs (20):
hsa-let-7a-3p, hsa-let-7b-3p, hsa-let-7b-5p, hsa-let-7f-1-3p, hsa-let-7f-2-3p, hsa-miR-1185-1-3p, hsa-miR-1185-2-3p, hsa-miR-1229-3p, hsa-miR-1301-3p, hsa-miR-192-5p, hsa-miR-193b-3p, hsa-miR-197-3p, hsa-miR-26b-5p, hsa-miR-324-3p, hsa-miR-3944-5p, hsa-miR-4660, hsa-miR-4789-5p, hsa-miR-5047, hsa-miR-92a-3p, hsa-miR-98-3p
